urinary system disease
Xenopus laevis, Alliance of Genome Resources disease annotations

A disease of anatomical entity that is located in kidney, ureter, bladder and urethra.

Identifier: DOID:18
Synonyms: ABNORMALITY OF THE URINARY SYSTEM; non-neoplastic urinary tract disease; urinary system disorder; urinary tract disease; urological disease; urological diseases
Parent terms: is a Urogenital Diseases
Child terms with annotated genes: urofacial syndrome (2); autosomal recessive cutis laxa type IC (1); urolithiasis (24); urinary tract infection (8); congenital anomalies of kidney and urinary tract syndrome with or without hearing loss, abnormal ears, or developmental delay (4); ureteral disease (29); bladder disease (293); urinary system cancer (491); urinary tract obstruction (13); kidney disease (1018); urinary system benign neoplasm (3); urethral disease (5); Urination Disorders (148)
Further genes annotated only to more specific terms: 1146
Evidence codes: IEA electronic annotation

Associated genes (6):
- c3.L (complement C3 L homeolog): marker via orthology, IEA based on C3 (Hsa)
- c3.S (complement C3 S homeolog): marker via orthology, IEA based on C3 (Hsa)
- htr2a.L (5-hydroxytryptamine (serotonin) receptor 2A, G protein-coupled L homeolog): implicated via orthology, IEA based on HTR2A (Hsa)
- htr2a.S (5-hydroxytryptamine (serotonin) receptor 2A, G protein-coupled S homeolog): implicated via orthology, IEA based on HTR2A (Hsa)
- mbp.L (myelin basic protein L homeolog): marker via orthology, IEA based on MBP (Hsa)
- mbp.S (myelin basic protein S homeolog): marker via orthology, IEA based on MBP (Hsa)
